OMIM Gene-Disease Associations
Organism: Homo sapiens
Source: Harmonizome
Disease- or phenotype-causing gene mutations for heritable human diseases or phenotypes curated from biomedical publications

NPC1 (niemann-pick disease, type c1)
GATA6 (atrioventricular septal defect 5)
BRCA2, STK11, TP53 (pancreatic cancer; An endocrine gland cancer located_in the pancreas. (Human Disease Ontology, DOID_1793))
DBH (dopamine beta-hydroxylase deficiency)
SCN8A (epileptic encephalopathy, early infantile, 13)
RBM28 (alopecia, neurologic defects, and endocrinopathy syndrome)
FANCD2 (fanconi anemia, complementation group d2)
TYRP1 ([skin/hair/eye pigmentation, variation in, 11 (melanesian blond hair)])
FOXE3 (cataract 34, multiple types)
PRPS1 (deafness, x-linked 1)
HBA2 (heinz body anemia; Anemia characterized by abnormal intracellular inclusions, composed of denatured hemoglobin, found on the membrane of red blood cells. (Human Phenotype Ontology, HP_0005511))
FANCB (fanconi anemia, complementation group b)
GBE1 (polyglucosan body disease, adult form)
RBCK1 (polyglucosan body myopathy, early-onset, with or without immunodeficiency)
MC3R ({obesity, severe, susceptibility to, bmiq9})
ECTD6 (ectodermal dysplasia 6, hair/nail type)
KIF22 (spondyloepimetaphyseal dysplasia with joint laxity, type 2)
SERPINA10 ({venous thrombosis, susceptibility to})
MAT1A (hypermethioninemia, persistent, autosomal dominant, due to methionine adenosyltransferase i/iii deficiency)
EDNRA (migraine, resistance to)
CUL4B (mental retardation, x-linked, syndromic 15 (cabezas type))
SLC6A5 (hyperekplexia 3)
ABCG8 (gallbladder disease 4)
SPINK1 (tropical calcific pancreatitis)
SCZD10 ({schizophrenia 10})
NAFLD2 ({fatty liver disease, nonalcoholic, susceptibility to, 2})
NKX2-5 (conotruncal heart malformations, variable)
OFC1 (orofacial cleft-1)
WAS (thrombocytopenia, x-linked)
ACTA2 (multisystemic smooth muscle dysfunction syndrome)
